GO term: regulation of estradiol secretion
Species: Rattus norvegicus
Database: Gene Ontology annotations
Description: Any process that modulates the frequency, rate or extent of estradiol secretion.
Identifier: GO:2000864
Synonyms: regulation of oestradiol secretion
Parent terms: is a regulation of steroid hormone secretion
Regulates: regulates estradiol secretion
Child terms with annotated genes: positive regulation of estradiol secretion (5)
Aspect: biological process
Evidence codes: ISO sequence orthology

Genes annotated directly (1):
- Kdm5b (lysine demethylase 5B): acts upstream of or within, ISO

Further genes annotated to more specific terms (5):
Cyp19a1, Il6, Mfn2, Spp1, Tnf
